# syntaxin binding

Organism: Homo sapiens
Source: Harmonizome dataset GO Molecular Function Annotations 2015
Set type: molecular function

Interacting selectively and non-covalently with a syntaxin, a SNAP receptor involved in the docking of synaptic vesicles at the presynaptic zone of a synapse. (Gene Ontology, GO_0019905)

Genes (83):
SYTL4, SLC6A4, SEC22B, VAMP7, VPS11, STXBP5, TXLNA, SYT11, VPS18, ABL1, TMED10, UNC13A, SYT9, BET1, RNF40, STXBP2, STX8, SYTL1, SNAP29, SYT10, CPLX3, ABCA1, NAPA, SYT16, SNAP47,
SNPH, STX7, STXBP5L, TC2N, STXBP3, C2CD4B, NSF, PTPN2, STX16, LRRK2, SYT5, NAPB, DAPK1, SYP, C2CD4A, SYT4, VAMP8, SYT1, SYBU, SYT2, RAB11A, STXBP1, SNAP25, SYT3, SYT7,
VAMP3, SCFD1, NAPG, DOC2A, CPLX2, SYT6, SYTL5, SYT12, SYT13, VAMP2, GOLGA2, SYTL2, STXBP4, TXLNB, VPS54, CPLX4, CPLX1, RPH3A, TXLNG, BLOC1S6, SNAP23, CACNA1A, TMED9, SYT8, SYT17,
STX10, DOC2B, VPS52, HECTD3, STX6, RPH3AL, SYTL3, SYT14

Link: http://amigo.geneontology.org/amigo/term/GO:0019905
